# positive regulation of receptor recycling

Organism: Drosophila melanogaster
Source: Gene Ontology annotations
Aspect: biological process
Evidence codes: IMP mutant phenotype

Any process that activates or increases the frequency, rate or extent of receptor recycling.

Genes annotated directly (1):
- Usp8 (Ubiquitin specific protease 8): involved in, IMP (part of positive regulation of canonical Wnt signaling pathway) PMID:20495530

Identifier: GO:0001921
Synonyms: up regulation of receptor recycling; up-regulation of receptor recycling; upregulation of receptor recycling
Parent terms: is a regulation of receptor recycling; is a positive regulation of macromolecule metabolic process; is a positive regulation of signaling
Regulates: positively regulates receptor recycling
